Organism: Mus musculus (genes given as human orthologs)
Source: Harmonizome dataset MPO Gene-Phenotype Associations
Set type: phenotype
Association: gene-phenotype associations from phenotyping studies of knockout mice
Measurement: association by various assays depending on phenotype

Genes (14):
- GATA5 (GATA binding protein 5)
- KISS1R (KISS1 receptor)
- TRAF6 (TNF receptor associated factor 6)
- MAB21L1 (mab-21 like 1)
- APC (APC regulator of Wnt signaling pathway)
- PTCH1 (patched 1)
- GNRHR (gonadotropin releasing hormone receptor)
- KISS1 (KiSS-1 metastasis suppressor)
- PER2 (period circadian regulator 2)
- LEPR (leptin receptor)
- UACA (uveal autoantigen with coiled-coil domains and ankyrin repeats)
- HOXD13 (homeobox D13)
- EDA (ectodysplasin A)
- NHLH2 (nescient helix-loop-helix 2)

Gene set: abnormal preputial gland morphology
any structural anomaly of the paired, lobulated, modified sebaceous glands located in the inguinal region adjacent to the penis and vagina, with pheromonal functions in male rodents; in males, the preputial gland empties into the preputial cavity and in females, the preputial (aka clitoral) gland duct empties into the clitoral fossa (Mammalian Phenotype Ontology, MP_0013329)
Link: http://www.informatics.jax.org/searches/Phat.cgi?id=MP:0013329
